Set: MP_ABNORMAL_CEREBELLAR_FOLIATION
Species: Mus musculus
Database: MSigDB 2026.2.Mm, Mammalian Phenotype Ontology
Description: any anomaly of the pattern of the ten cerebellar lobules; in mammals, the vermis portion of the cerebellum has a foliation pattern along the AP axis that is distinct from the lateral cerebellar hemispheres and the intermediate zone that separates the vermis from the lateral hemispheres; in addition, each of the ten basic lobules can be subdivided into sublobules but strain and species differences are reported
Exact source: MP:0000857

Members (59):
Abl1, Ahi1, Atoh1, B4galt2, Ccnd2, Cdk5, Cep290, Cers1, Chd7, Chmp1a, Ctnna2, Cxcr4, Dab1, Dner, Dscam, En1, En2, Fign, Fkrp, Foxp2, Gas1, Gli2, Gli3, Gnpat, Grid2,
Kcnj6, Khdrbs1, Lmnb2, Lmx1a, Lrp8, Map1b, Met, Mid1, Myh10, Neurod4, Nfia, Nfib, Npas3, Otx1, Pax5, Pex2, Plcb4, Plxnb2, Pole4, Pomgnt1, Pomk, Pou1f1, Reln, Rora, Skor2,
Sun1, Tmem176b, Trp53, Unc5c, Vldlr, Zbtb18, Zfp423, Zic1, Zic4
